# Charcot-Marie-Tooth disease axonal type 2JJ

Organism: Rattus norvegicus
Source: Rat Genome Database disease ontology annotations
Evidence codes: ISO sequence orthology

A Charcot-Marie-Tooth disease type 2 that is characterized by adult onset of distal sensory impairment and distal muscle weakness and atrophy predominantly affecting the lower limbs and that has material basis in heterozygous mutation in the BAG3 gene on chromosome 10q26.

Genes annotated directly (1):
- Bag3 (BAG cochaperone 3): ISO from ClinVar; ISO from OMIM

Identifier: DOID:0051043
Synonyms: Charcot-Marie-Tooth neuropathy, type 2JJ; CMT2JJ
Parent terms: is a Charcot-Marie-Tooth disease type 2; is a autosomal dominant disease
